Transcription factor: HMX1 (H6 family homeobox 1)
Species: Homo sapiens
Database: ChEA3 tissue library, brain
Content: genes co-expressed with the factor in samples of this tissue

Co-expressed genes (300):
RP11-295P22.2, TNMD, BCAP31P2, MEOX2, PLD4, SLC18A3, NANOS3, ADGRA2, ALX4, PRRX1, RP11-46I1.2, FXYD7, SUSD2, LINGO4, ECEL1, PRPH, NEFHP1, COL5A2, NPR3, COL25A1, EDNRA, RIPPLY2, KRTDAP, COL14A1, ALKAL2,
HMCN1, ADCYAP1, PTH1R, MAB21L1, COL26A1, NEFH, RP11-341D18.6, REN, RP11-316E14.2, OPRL1, RP5-1121H13.1, TNXA, TSPAN8, RET, MAB21L2, ZNF101P1, SF3A3P1, TNS1, BARX1, RASSF5, MRGPRE, RP4-614C10.3, COL21A1, ULBP2, FNDC10,
GZMB, TMEM233, EMILIN1, PRSS56, IFITM10, OTOF, SHOX2, MNX1, SLC22A20P, SNCG, CNTFR, MME, CXCL12, ADRA1D, COL1A2, RXRG, TWIST1, CHRM2, AHNAK2, KCNK3, SVEP1, TWIST2, SHC2, CMIP, HSPB6,
CALCB, CPNE6, DCHS1, CALCA, MAP7D2, ISL2, IMPDH1, CACNA1G, TNFRSF18, TIMP3, KIF26A, UTS2, SLC2A6, TPSD1, PDE6G, MCAM, NGFR, PAPPA, FBN3, NYNRIN, HIF3A, CCDC92, ADAMTS10, OTOP2, REEP1,
FBLN2, COL16A1, SLC1A7, CABP7, NEFM, C1QTNF8, TAPT1, SYT3, IL11RA, ANKRD52, ZBTB7C, VIPR2, OLFM2, CHODL, RARG, MEGF6, DRGX, ARHGDIA, ACHE, ARHGAP36, SDR16C5, VN1R93P, SCN9A, NXPH4, AC136612.1,
S100A10, HOXC8, HSPB1, FCHSD1, UCHL1, COL12A1, SLIT3, RP11-497J7.1, RAB3D, IGLON5, PCBP4, SOSTDC1, HOXC10, SNX10, USP5, TSPAN33, CRYBA2, TMEM132E, TUBB3, HSPB7, CPEB1, LARP1, MKX, TMEM179, KLC1,
LTBP4, TBC1D2B, GDAP1L1, COL3A1, RIMKLA, PRSS12, TRAF7, VCAN, SULF2, WNT11, APBB3, MAST2, ZC2HC1B, RP11-352E6.2, COL23A1, DBN1, CYB5R3, PDGFD, GPX3, TMEM100, NFIC, HSPA12B, AC012493.1, GRIN2D, GRAMD1A,
CACNA1H, GPSM1, SAMD14, CKMT1A, PRKCSH, RBMS1, COMTD1, PTPRU, FBXO2, EFNA2, BASP1, TSC22D3, ARFGAP1, STAT3, IGLV4-60, EEF2, PRKACA, FHIP2B, MAPRE3, INSIG1, PRAMEF20, RP11-119D9.4, ANXA6, TBKBP1, MAP2K2,
NRL, BNIP3P31, WNT2, FNDC4, EVPLL, IGFBP5, ATP5F1AP4, MT1X, FLOT1, RP11-111F5.5, TMX4, ADAMTS7, PLD3, NGF, P2RX5, SERTAD4, SCARF2, SIN3B, CSDC2, CAPN1, BEX5, MTCO1P18, MPZ, RHOQ, PRUNE2,
SOX8, SEMA3F, CLIP2, VAT1L, OTOL1, SSTR3, SV2C, RP11-48B3.2, CDH11, IGSF3, RP11-486A14.1, SEZ6L2, MAN1B1, FAM20C, BAG6, CDKN2D, CNOT12, TTYH3, PRSS3, YKT6, VAMP1, ACLY, BSCL2, WFIKKN2, MATCAP1,
UBA1, MAP1LC3B, SLC34A3, GP1BB, TMEM132A, CUL7, KIAA1210, PABPC1P2, ATP13A2, PCOLCE, VAT1, MAP1LC3A, MXRA7, FCMR, ABHD17C, KCNA1, TMEM259, THY1, RP11-217O12.1, WDR86, TRPC4AP, GDF1, SF3A2, TRPV2, CTSD,
RSPO4, B4GALNT4, SCN4B, DUSP8, TMEFF2, WIF1, SORCS2, ZBTB22, FAM219A, KIF26B, NEFL, HSF1, PLPPR2, NLGN2, ADAM33, B3GAT3, CIRBP, COL8A2, RTN2, STRN4, CPLX3, ZNF862, DDR2, CRMP1, PYGB
